microRNA set: RASSF1
Species: Homo sapiens
Database: miEAA, NPInter mature

microRNAs (49):
hsa-miR-149-3p, hsa-miR-124-3p, hsa-miR-7-2-3p, hsa-miR-941, hsa-miR-15b-3p, hsa-miR-212-5p, hsa-miR-185-3p, hsa-miR-186-3p, hsa-miR-9-5p, hsa-miR-302d-3p, hsa-miR-544b, hsa-miR-506-3p, hsa-miR-497-3p, hsa-miR-296-3p, hsa-miR-373-3p, hsa-miR-424-3p, hsa-miR-372-3p, hsa-miR-665, hsa-miR-338-3p, hsa-miR-15a-3p, hsa-miR-337-3p, hsa-miR-181d-5p, hsa-miR-323a-3p, hsa-miR-650, hsa-miR-155-3p,
hsa-miR-504-5p, hsa-miR-181c-3p, hsa-miR-365a-3p, hsa-miR-377-3p, hsa-miR-551a, hsa-miR-4262, hsa-miR-1915-3p, hsa-miR-449b-3p, hsa-miR-299-3p, hsa-miR-1291, hsa-miR-4306, hsa-miR-181a-3p, hsa-miR-491-3p, hsa-miR-365b-3p, hsa-miR-412-3p, hsa-miR-551b-5p, hsa-miR-1185-5p, hsa-miR-521, hsa-miR-505-3p, hsa-miR-943, hsa-miR-297, hsa-miR-631, hsa-miR-490-3p, hsa-miR-181b-5p
